Relations of Homo sapiens SPX in curated interaction databases, through Pathway Commons

SPX interacts with ACAA1 (BioGRID) [PMID 33961781]; ADAM9 (BioGRID) [PMID 33961781]; APP (BioGRID) [PMID 21832049]; ART5 (BioGRID) [PMID 33961781]; ATG7 (BioGRID) [PMID 33961781]; BOD1 (BioGRID) [PMID 33961781]; BTD (BioGRID) [PMID 33961781]; CAMKMT (BioGRID) [PMID 33961781]; CDKN2C (BioGRID) [PMID 33961781]; CERCAM (BioGRID) [PMID 33961781]; CES3 (BioGRID) [PMID 33961781]; CLN5 (BioGRID) [PMID 33961781]; ECEL1 (BioGRID) [PMID 33961781]; EFHD1 (BioGRID) [PMID 33961781]; ERI3 (BioGRID) [PMID 33961781]; GRPEL2 (BioGRID) [PMID 33961781]; HSPA5 (BioGRID) [PMID 33961781]; IBA57 (BioGRID) [PMID 33961781]; LRFN1 (BioGRID) [PMID 33961781]; MRM1 (IntAct/BioGRID) [PMID 32296183]; NCEH1 (BioGRID) [PMID 33961781]; NCOA1 (BioGRID) [PMID 33961781]; NELFA (BioGRID) [PMID 33961781]; NMD3 (BioGRID) [PMID 33961781]; PCYOX1L (BioGRID) [PMID 33961781].
SPX interacts with PDF (BioGRID) [PMID 33961781]; PLXNA3 (BioGRID) [PMID 33961781]; PPP2R5E (BioGRID) [PMID 33961781]; ST3GAL6 (BioGRID) [PMID 33961781]; TBC1D1 (BioGRID) [PMID 33961781]; TBC1D4 (BioGRID) [PMID 33961781]; WDR45B (BioGRID) [PMID 33961781].